dinoprost tromethamine
Homo sapiens, DSigDB

Evidence: approved drug, ChEMBL activity

Targets (1):
- SLC5A7 (solute carrier family 5 member 7): IC50 2944.57 nM; IC50 2771.7 nM
